Meckel syndrome 2
Drosophila melanogaster, Alliance of Genome Resources disease annotations

A Meckel syndrome that has material basis in an autosomal recessive mutation of the TMEM216 gene on chromosome 11q12.2.

Identifier: DOID:0070116
Synonyms: Meckel-Gruber syndrome, type 2; Meckel syndrome type 2; MKS2
Parent terms: is a Meckel syndrome; is a polycystic kidney disease; is a Encephalocele; is a Ciliary Motility Disorders
Evidence codes: IEA electronic annotation

Associated genes (2):
- CG11760 (uncharacterized protein): implicated via orthology, IEA based on TMEM216 (Hsa)
- TMEM216 (Transmembrane protein 216): implicated via orthology, IEA based on TMEM216 (Hsa)
